OUMS27
Homo sapiens, Harmonizome dataset CCLE Cell Line Gene CNV Profiles

cell line derived from bone (Cancer Cell Line Encyclopedia)

Set type: cell line
Association: gene-cell line associations by copy number variation of gene across cell lines
Measurement: copy number variation by microarray

High copy number (240):
MAT2B, HMMR, NPSR1-AS1, NPSR1, NT5C3A, KBTBD2, RP9P, BMPER, BBS9, TTC3, FKBP9, FAM41C, CCL4L1, CCL4L2, CCL3L3, CCL3L1, LOC100288069, LINC00115, LINC01128, RFPL4A, LOC285740, STX11, SF3B5, HYMAI, LTV1,
PLAGL1, ZC2HC1B, HDC, SLC27A2, GLI3, PHACTR2, GABPB1-IT1, MIR4712, GABPB1-AS1, GABPB1, USP8, ATP8B4, INSYN2A, NR0B1, SPPL2A, TRPM7, USP50, MAGEB4, MAGEB3, MAGEB1, MAGEB2, C10orf90, RNPC3, HAPLN1, VCAN,
COL11A1, GK, TASL, PPP4R3C, VENTXP1, TAB3, FRMPD2B, EDIL3, NPS, MAGEB6, MAGEB18, DCAF8L2, MAGEB10, DCAF8L1, FOXI2, FTHL17, FAM86B1, DEFA3, LOC100288814, BLVRB, SCARNA23, SHROOM2, FAM9A, HCCS, DEFT1P2,
DEFT1P, ACTG1P4, SERTAD3, FAM90A2P, POLA1, ARX, PCYT1B, LTBP4, AMY2B, FAM9B, AMELX, SERTAD1, HIPK4, PRX, PLD3, PDK3, SUPT20HL1, CBLL2, YY2, CLCN4, SHKBP1, GPR143, EGFL6, GEMIN8, ANOS1,
VCX3B, PTCHD1, C19orf47, MIR641, CCNP, TTC9B, DEFA1B, DEFA1, OR4F4, PRDX4, EIF2S3, SUPT20HL2, ZFX-AS1, PHEX-AS1, CNKSR2, PHEX, GLRA2, VCX2, MIR651, DDX53, MSL3, TLR7, LINC01203, TBL1X, TCEANC,
WWC3, MAP3K10, MIR4767, MYL10, AKT2, ACOT9, KLHL15, ZFX, CXorf58, KLHL34, SMPX, MBTPS2, FANCB, MOSPD2, FAM9C, ATXN3L, SPTBN4, TLR8, TLR8-AS1, MOGAT3, DEFB109A, RAB9A, TRAPPC2, OFD1, AP1S1,
NAT16, MIR4653, SERPINE1, VGF, TRIM56, PRDM10-DT, PRPS2, APOO, MUC12, SMS, ASB9, PIGA, VEGFD, ASB11, PRDM10, CELP, TMSB4X, GS1-600G8.3, FIS1, ZNHIT1, PLOD3, CLDN15, GPM6B, TRIP6, EPHB4,
SLC12A9, SRRT, UFSP1, ACHE, IFT22, SAT1, MUC17, BMX, CLTRN, AP1S2, ZRSR2, INE2, CA5B, RPS6KA3, SCARNA9L, EIF1AX, BEND2, MIR548AJ2, LOC649352, PUDP, RAI2, SCML1, ACE2, MAP7D2, MIR23C,
LOC729609, IL1RAPL1, GRPR, MID1, VCX, BCLAF3, SCML2, CDKL5, RS1, ARHGAP6, ZAN, PNPLA4, PDHA1, CA5BP1, ZDHHC11, PHKA2, PHKA2-AS1, MIR548AX, S100G, RBBP7, STS, CEL, NLGN4X, MIR4770, REPS2,
POP7, SH3KBP1, ADGRG2, MAP3K15, STAG3L2, PMS2P5, GTF2IRD2, PPEF1, NCF1, FRMPD4, CTPS2, TXLNG, OR7A17, OR7A10, OR7A5

Low copy number (132):
FOXP4 FER1L4 MUC20 PANX1 TRIM49 LRBA SLC9D1 KCTD20 ALG14 CHD6 TSPAN18 LOC100132352 TMEM242 ARHGAP11B LOC100288637 HRH2 SHPRH NALF1 GNB1L RTL10 DNAH17 TPCN2 GPC6 HCG4B NAA15
SYN3 GLT1D1 RGS7 ASAP1 FGFR1 TBC1D20 NRG1 MIR548AI MIR491 PACRG ARID1B SERHL2 CHL1 SAXO1 IFNA5 SLC6A10P IFNA14 KLHL9 SGCZ MTARC2 GMEB2 FAM149A DAB1 IFNA6 IFNA13
IFNA2 ELAVL2 SLC14A2 SUMO1 IFNA22P ZBTB46 NEGR1 IFNA8 IFNA1 MIR31 MECP2 IFNE CDH23 GALNT15 MIR3202-2 MIR3202-1 L1CAM MIR718 IRAK1 TUBBP5 CLIC2 RAB39B CCZ1 TMEM187 BRCC3
MTCP1 FUNDC2 CMC4 RPL10 SNORA70 TAFAZZIN DNASE1L1 ATP6AP1 PLXNA3 FAM50A SLC10A3 GDI1 LAGE3 NXN RBFOX3 GRIK2 BGN ZNF275 MAGEA1 IFNA4 CTAG2 HCFC1 NAA10 ARHGAP4 SSR4
AVPR2 PDZD4 RENBP DDX3Y SRPK3 IDH3G DUSP9 PLXNB3 OPN1LW BCAP31 ABCD1 PNCK SMIM9 FAM3A G6PD IKBKG GPATCH2 HACD4 ZFP92 SNORA36A MIR664B SNORA56 CCNQ SLC6A8 APOBEC3B
IFNB1 TREX2 DKC1 TEX28 TKTL1 F8 MIR4263
